# Gait, Unsteady

Organism: Homo sapiens
Source: Enrichr library DisGeNET
Set type: genes associated with a disease
Resource: https://www.disgenet.org

Genes (51):
- CREBBP (CREB binding lysine acetyltransferase)
- SUCLG1 (succinate-CoA ligase GDP/ADP-forming subunit alpha)
- PLA2G6 (phospholipase A2 group VI)
- MME (membrane metalloendopeptidase)
- EIF2B2 (eukaryotic translation initiation factor 2B subunit beta)
- ATP1A3 (ATPase Na+/K+ transporting subunit alpha 3)
- TPI1 (triosephosphate isomerase 1)
- L1CAM (L1 cell adhesion molecule)
- CCDC88C (coiled-coil and HOOK domain protein 88C)
- AIFM1 (apoptosis inducing factor mitochondria associated 1)
- DAB1 (DAB adaptor protein 1)
- PNPO (pyridoxamine 5'-phosphate oxidase)
- PRNP (prion protein (Kanno blood group))
- EIF2B3 (eukaryotic translation initiation factor 2B subunit gamma)
- DCPS (decapping enzyme, scavenger)
- EP300 (EP300 lysine acetyltransferase)
- EIF2B5 (eukaryotic translation initiation factor 2B subunit epsilon)
- TRPC3 (transient receptor potential cation channel subfamily C member 3)
- RUBCN (rubicon autophagy regulator)
- SHANK3 (SH3 and multiple ankyrin repeat domains 3)
- GAN (gigaxonin)
- VPS13B (vacuolar protein sorting 13 homolog B)
- EEF1A2 (eukaryotic translation elongation factor 1 alpha 2)
- RNASEH1 (ribonuclease H1)
- OPA3 (outer mitochondrial membrane lipid metabolism regulator OPA3)
- DHX30 (DExH-box helicase 30)
- HERC2 (HECT and RLD domain containing E3 ubiquitin protein ligase 2)
- PDHX (pyruvate dehydrogenase complex component X)
- CWF19L1 (CWF19 like cell cycle control factor 1)
- TTC19 (tetratricopeptide repeat domain 19)
- CAMTA1 (calmodulin binding transcription activator 1)
- SOD1 (superoxide dismutase 1)
- PDE10A (phosphodiesterase 10A)
- SAMD9L (sterile alpha motif domain containing 9 like)
- ATP7A (ATPase copper transporting alpha)
- DNAJB2 (DnaJ heat shock protein family (Hsp40) member B2)
- PEX2 (peroxisomal biogenesis factor 2)
- VAC14 (VAC14 component of PIKFYVE complex)
- MTFMT (mitochondrial methionyl-tRNA formyltransferase)
- STUB1 (STIP1 homology and U-box containing protein 1)
- SGCA (sarcoglycan alpha)
- PCNA (proliferating cell nuclear antigen)
- PMPCA (peptidase, mitochondrial processing subunit alpha)
- EIF2B1 (eukaryotic translation initiation factor 2B subunit alpha)
- CACNA1G (calcium voltage-gated channel subunit alpha1 G)
- MGAT2 (alpha-1,6-mannosyl-glycoprotein 2-beta-N-acetylglucosaminyltransferase)
- ASPNAT (aspartate N-acetyltransferase)
- VWA3B (von Willebrand factor A domain containing 3B)
- KIF1A (kinesin family member 1A)
- CYP2U1 (cytochrome P450 family 2 subfamily U member 1)
- EIF2B4 (eukaryotic translation initiation factor 2B subunit delta)
